tibial
Homo sapiens, Harmonizome dataset GeneRIF Biological Term Annotations

Set type: biological term
Association: gene-biological term associations from literature-supported statements describing functions of genes
Measurement: association by literature curation

Genes (11):
BMP2, CAPN3, CMYA5, CRP, CSF3, ESR1, FGFR3, MMP1, MMP8, SHH, TTN
